Organism: Homo sapiens
Source: ChEA3 tissue library, heart
Content: genes co-expressed with the factor in samples of this tissue

Co-expressed genes (300):
HOXD4, SLC12A1, PKHD1, PAX2, ELF5, HOXD10, CCDC198, SLC5A8, CLDN8, PCDH15, HOXB9, PTPRO, CDH7, FAT2, SIM1, LRRIQ1, KCNJ16, SLC34A1, DACH2, KCNJ1, TFCP2L1, RXFP2, TSBP1, RPL35AP31, FUT9,
CASR, BMP3, SLC13A1, SLC17A1, AC009336.19, CLDN16, RP11-577N1.2, HOXD3, KCNJ15, ARMC3, RPL21P109, CLEC18B, AXDND1, NKAIN3, HOXA5, DCHS2, FBXL21P, TMEM72, HAO2, CFAP43, RP13-644M16.5, NOTCH2, PIK3C2G, BTNL2, CDH16,
ATP6V0A4, VAV3, OLFM3, HOXC4, FMN1, DNAH7, PAX8, SPAG17, GPC5, POU3F3, CHRNA7, RP11-261B23.2, CUBN, HNF4G, DPP6, SEMA3D, AC005588.2, USP17L2, HOXD8, ROBO2, HOXA2, ADGRG2, CLEC18A, LHFPL3, TINAG,
POU3F4, FAT1, ADAMTS16, HOXC5, ATRNL1, DACH1, DNAH6, SULT1C3, IFNK, PTPRQ, RPL17P19, WT1, MST1L, FAT3, FREM1, NEBL, SCIN, UGT8, KIAA1210, OCA2, TXNP6, AC004945.1, BHMT, MECOM, USP17L11,
FRMD1, SYTL2, GRM7, NUP58P1, ZNF492, HNRNPH1, RP11-86K22.1, REN, TAS2R3, RP5-862P8.2, ZNF663P, GEMIN8P3, NTRK2, AP000866.1, FAM133CP, TSGA10, DCC, NDST3, DDX17, CBLN4, OPCML, CCDC14, LRRC19, EYA1, GFRA1,
DNAH12, SETBP1, HOXC9, PRDX3P3, SACK1A, PDZRN4, SLC38A4, PROM2, NPHS1, HEPHL1, BMPR1B, ELAVL4, ZNF99, EMX2, HOXB6, NRG3, SLC3A1, NEXMIF, TMEM169, SPEF2, HGD, HOXC11, RP11-183E9.2, TCP11X2, PCDH18,
UNC5C, C1QTNF3, TMPRSS4, TDRD5, PEG3, DNAH5, HOXB3, MEST, HOXD11, USP17L7, PRSS37, AKIRIN1P1, ZNF300, CA10, SLC26A7, NBPF10, RP11-744O11.2, DNAH14, AC026348.1, ZNF726, RTKN2, TAS2R4, MAGI2, TMPO, MTMR7,
COBLL1, NXF2B, WASF1P1, RP11-173G21.1, HOXA9, RPL21P32, ANKDD1B, TCP11X1, ZNF736, RFX3, FRAS1, LRRC4C, RP11-203P23.2, TIA1, DYNC2H1, TRPM3, NRIP1, HNRNPA1P2, ZNF594, HOOK1, GPC3, SYNE2, HYDIN, MTRNR2L11, LRATD1,
HOXA10, MNS1, KIF12, CENPF, HYDIN2, IPCEF1, MATR3, AC006355.3, FAT4, AC109631.1, PHACTR2P1, AGXT2, RP11-351I21.7, USP17L22, LRP6, KLHDC7A, RP11-195E2.1, ZNF37BP, LRFN5, A1CF, CCSER1, ANKRD36, HTR1F, ADAMTS20, MBNL3,
SLC16A10, HTR2B, NOTCH2NLA, SHANK2, ZNF84, NOXRED1, IMPDH1P11, PRLR, ALDH1A1, DEFB1, CRYBG1, RP4-633I8.3, UTRN, CSMD3, RP11-144O23.8, SFPQ, CNKSR3, ADGRV1, UGT3A1, HINT2P1, MBD5, AC091813.2, ZNF648, USP17L24, USP17L25,
USP17L26, DNAH8, SH3YL1, SOSTDC1, LMX1B, WDR17, HMGA2, NR2F1, PYGO1, ETNK1, TMCC3, DNER, GLYAT, TNC, RAB11FIP2, TOP2A, NNAT, ZNF354C, N4BP2, MDH1B, PAPPA2, PPP1R9A, SLC15A1, CYS1, MAL,
XPO1, HMGB1, PARD3B, RP11-780M14.1, CNTN5, TFEC, FCRL5, BCL2, WNT9B, WASH5P, DICER1, ARHGAP20, ZBTB7C, ZNF849P, MTND1P32, EFHC1, NBPF14, MIB1, TTC29, TCF12, PRKDC, RP11-274J7.3, KCNG3, HNRNPA1P29, NPAS3

Transcription factor: HOXD9 (homeobox D9)
